glial cell growth
Sus scrofa, Gene Ontology annotations

Growth of glial cells, non-neuronal cells that provide support and nutrition, maintain homeostasis, form myelin, and participate in signal transmission in the nervous system.

Identifier: GO:0042065
Parent terms: is a developmental cell growth; part of gliogenesis
Aspect: biological process
Evidence codes: IEA electronic annotation

Genes annotated directly (1):
- PRICKLE1 (prickle planar cell polarity protein 1): involved in, IEA
